Set: mesenchyme
Species: Danio rerio
Database: FishEnrichr library Anatomy GeneRIF
Set type: genes linked to the term through PubMed papers that mention both

Genes (19):
- 192346
- akap12b (A-kinase anchoring protein 12b)
- appa (amyloid beta precursor protein a)
- appb (amyloid beta precursor protein b)
- ccdc80 (coiled-coil domain containing 80)
- cxcl12a (C-X-C motif chemokine ligand 12a)
- dyrk2 (dual specificity tyrosine phosphorylation regulated kinase 2)
- enpp2 (ectonucleotide pyrophosphatase/phosphodiesterase 2)
- fzd7b (frizzled class receptor 7b)
- hapln1a (hyaluronan and proteoglycan link protein 1a)
- lbx2 (ladybird homeobox 2)
- lpar3 (lysophosphatidic acid receptor 3)
- msgn1 (mesogenin 1)
- pdlim7 (PDZ and LIM domain 7)
- prdm1a (PR domain containing 1a, with ZNF domain)
- scube3 (signal peptide, CUB domain, EGF-like 3)
- sema3aa (sema domain, immunoglobulin domain (Ig), short basic domain, secreted, (semaphorin) 3Aa)
- shha (sonic hedgehog signaling molecule a)
- sox6 (SRY-box transcription factor 6)
